# peptidyl-threonine autophosphorylation

Organism: Mus musculus
Source: Gene Ontology annotations
Aspect: biological process
Evidence codes: ISO sequence orthology

The phosphorylation by a protein of one or more of its own threonine amino acid residues, or a threonine residue on an identical protein.

Genes annotated directly (1):
- Camk2a (calcium/calmodulin-dependent protein kinase II alpha): involved in, ISO

Identifier: GO:1990443
Parent terms: is a peptidyl-threonine phosphorylation; is a protein autophosphorylation
